Oceanodroma tristrami: curated Gene Ontology annotations
Source: UniProt-GOA
Evidence codes: ISS sequence or structural similarity

mitochondrial inner membrane (cellular component, GO:0005743)
- MT-CYB (Cytochrome b): located in, ISS
